Gene group: Hydrolases acting on ether bonds (ETH)
Species: Drosophila melanogaster
Database: FlyBase gene groups
Identifier: FBgg0001357
Parent terms: subgroup of Hydrolases (HYD)
Child terms with annotated genes: Ether hydrolases (EHYD) (5)

Ether hydrolases (EHYD) (5):
CG10602 CG7582 Jheh1 Jheh2 Jheh3
